# negative regulation of cellular response to heat

Organism: Caenorhabditis elegans
Source: Gene Ontology annotations
Aspect: biological process
Evidence codes: IMP mutant phenotype

Any process that stops, prevents or reduces the frequency, rate or extent of cellular response to heat.

Genes annotated directly (2):
- nsun-1 (26S rRNA (cytosine-C(5))-methyltransferase nsun-1): involved in, IMP PMID:33289480
- nsun-5 (26S rRNA (cytosine-C(5))-methyltransferase nsun-5): involved in, IMP PMID:33289480

Identifier: GO:1900035
Synonyms: down regulation of cellular response to heat stress; down-regulation of cellular response to heat stress; downregulation of cellular response to heat stress; inhibition of cellular response to heat stress; negative regulation of cellular response to heat stress
Parent terms: is a negative regulation of cellular process; is a negative regulation of response to stimulus; is a regulation of cellular response to heat
Regulates: negatively regulates cellular response to heat
